Organism: Sus scrofa
Source: Gene Ontology annotations
Aspect: molecular function
Evidence codes: IEA electronic annotation

Genes annotated directly (1):
- NOTUM (notum, palmitoleoyl-protein carboxylesterase): enables, IEA

GO term: palmitoleyl hydrolase activity
Catalysis of a hydrolase reaction that removes a palmitoleyl moiety, a 16-carbon monounsaturated fatty acid (C16:1), from some substrate.
Identifier: GO:1990699
Parent terms: is a carboxylic ester hydrolase activity
